# PD121035

Organism: Homo sapiens
Source: Probes & Drugs

Targets (16):
- MEN1 (menin 1): biochemical pActivity 4.75
- MAPK1 (mitogen-activated protein kinase 1): biochemical pActivity 4.5
- ALOX15 (arachidonate 15-lipoxygenase): biochemical pActivity 4.6
- HSD17B10 (hydroxysteroid 17-beta dehydrogenase 10): biochemical pActivity 4.5
- KMT2A (lysine methyltransferase 2A): biochemical pActivity 4.75
- TSHR (thyroid stimulating hormone receptor): biochemical pActivity 4.6
- HSP90AA1 (heat shock protein 90 alpha family class A member 1): biochemical pActivity 5.71
- ALOX12 (arachidonate 12-lipoxygenase, 12S type): biochemical pActivity 4.7
- HSP90AB1 (heat shock protein 90 alpha family class B member 1): biochemical pActivity 5.71
- GAA (alpha glucosidase): biochemical pActivity 5.1
- MAPT (microtubule associated protein tau): biochemical pActivity 4.7
- HPGD (15-hydroxyprostaglandin dehydrogenase): biochemical pActivity 4.55
- IMPA1 (inositol monophosphatase 1): biochemical pActivity 5.2
- KDM4E (lysine demethylase 4E): biochemical pActivity 4.45
- HTT (huntingtin): biochemical pActivity 4.95
- LMNA (lamin A/C): biochemical pActivity 5.15
